# KG1C

Organism: Homo sapiens
Source: Harmonizome dataset CCLE Cell Line Gene CNV Profiles
Set type: cell line
Association: gene-cell line associations by copy number variation of gene across cell lines
Measurement: copy number variation by microarray

A immortal human brain-derived cell line cell that has the characteristics: Glioma, S-100 Protein producing. Cell growth is slow. (Cell Line Ontology, CLO_0050639)

High copy number (717):
PBRM1, CENPK, PPWD1, RGS7BP, RNF180, SREK1, TRAPPC13, TRIM23, KGD4, SREK1IP1, LOC100303749, HTR1A, PIK3R1, SHISAL2B, SLC30A5, SGTB, CENPH, CCNB1, LRRC70, DIMT1, ADAMTS2, CCDC125, TAF9, RAD17, CD180,
CWC27, NLN, ARRDC3, ARRDC3-AS1, MBLAC2, LYSMD3, POLR3G, IPO11, SLF1, ADAMTS6, CDK7, MARVELD2, KIF2A, CETN3, ERBIN, POU5F2, MIR2277, NR2F1-AS1, NR2F1, SMIM15, ERCC8, SMAD5-AS1, SLC25A48, IL9, LOC340074,
CATSPER3, PITX1, RFESD, GPR150, MACROH2A1, C5orf24, TXNDC15, MIR4461, FAM81B, CAMLG, PCBD2, DDX46, LOC646762, TSSK1B, SEC24A, LINC01554, SPATA9, YTHDC2, RHOBTB3, GLRX, MIR9-2, TMEM161B-DT, ELL2, TMEM161B, SNORD138,
COX7C, MIR3660, CCNH, MIR4280, RASA1, LOC389332, ERAP2, CAST, ERAP1, LIX1, RIOK2, KIAA0825, LNPEP, PCSK1, RGMB-AS1, ENC1, CRHBP, ZBED3, SNORA47, AGGF1, CXCL14, NEUROG1, TIFAB, DCANP1, MIR3977,
SCARNA18, TMEM167A, XRCC4, LINC03122, LINC02900, P4HA2, CSF2, IL3, ZNF366, ACSL6, MIR1289-2, FSTL4, TENT2, MINAR2, CMYA5, VTRNA2-1, TGFBI, ARSK, LECT2, MIR4804, TNPO1, MIR874, HAPLN1, BDP1, MIR9-2HG,
MIR4803, FER, VCAN, MAP1B, PTCD2, MRPS27, MIR583, SMAD5, LOC100289230, CHD1, TSLP, ADGRV1, RGMB, MYOT, S100Z, NCRUPAR, F2R, NPY6RP, F2RL2, HNRNPA0, KLHL3, GFM2, NSA2, ACOT12, UBE2B,
BTF3, FOXD1, JMY, HOMER1, MCTP1, ZBED3-AS1, OTP, PART1, SPOCK1, LINC01023, TBCA, CDKL3, TMED7-TICAM2, TICAM2, TMED7, RPS23, FEM1C, FAM174A, FNIP1, RAPGEF6, MIR4633, ISOC1, MTX3, THBS4, MIR3936HG,
PDLIM4, MIR3936, SLC22A4, LOC100133050, MIR4460, SCAMP1, REEP5, ADAMTS19, HSPA4, GIN1, PPIP5K2, SRP19, LHFPL2, PMCHL2, JADE2, KCNN2, SLC25A46, IL4, CCNI2, IL13, SEPTIN8, KIF3A, NUDT12, MEF2C, MIR3661,
NBPF22P, ST8SIA4, WDR41, SKIC3, PDE8B, EPB41L4A-AS2, AFF4, SKP1, SHROOM1, GDF9, LEAP2, SOWAHA, UQCRQ, VDAC1, C5orf15, FBXL21P, PPP2CA, DCP2, TRPC7, MCCC2, SILC1, SLCO4C1, SLCO6A1, EPB41L4A-AS1, SNORA13,
LINC00487, CEP170, STARD4, ZCCHC9, ZCCHC10, ZFYVE16, FAM151B, ANKRD34B, LOC644936, CRSP8P, HINT1, LYRM7, GCNT4, SERINC5, WNT8A, CDC42SE2, REEP2, FAM53C, GFRA3, FAM13B, CDC25C, PKD2L2, F2RL1, FAM169A, UTP15,
ANKRA2, TMEM171, TMEM174, ATP6AP1L, ELOVL7, XTBD1, LOC400940, NREP-AS1, SLC27A6, SLC22A5, CHSY3, IL5, ZSWIM6, BHMT, MIR5003, BHMT2, ATG10, SAR1B, POC5, POLK, MACIR, TMEM232, RAD50, TCF7, ARB2A,
LOC100289673, MAN2A1, CCDC112, PGGT1B, SOX11, PJA2, EDIL3, EPB41L4A, DEPDC1B, WDR36, CARTPT, RASGRF2, DHFR, MTRNR2L2, ARSB, KIF20A, CDC23, BRD8, TSPY1, TSPY8, EGR1, HSD17B4, FAM197Y2, FAM197Y5, DTWD2,
TSPY4, TSPY3, RAB9BP1, FAM170A, SNCAIP-AS3, AP3B1, PAM, CARINH, PHAX, ANKRD31, SPMIP10, PRRC1, IRF1, CTXN3, DMGDH, PPIC, PRDM6, TNFAIP8, LOC100505841, ARHGEF28, SNCAIP, SNX24, APC, NDUFAF2, ZNF474,
ARL14EPL, SRFBP1, PRR16, MEGF10, FTMT, SNHG4, SNORA74A, NREP, FBXL17, STARD4-AS1, ETF1, SNORD63, FCHO2, HSPA9, SEMA6A, MSH3, HMGCR, NME5, ATG12, CDO1, FBN2, GRAMD2B, DMXL1, ALDH7A1, C5orf63,
MARCHF3, LMNB1, PRKY, SSBP2, CEP120, SNX2, CSNK1G3, LOX, LVRN, LRRTM2, CAMK4, TTTY20, SPZ1, HEXB, AMELY, MCC, MAST4, DDX4, CERT1, TBL1Y, UBE2D2, SLC12A2, TTTY16, IK, CD14,
WDR55, MIR3655, TMCO6, DND1, NDUFA2, ZMAT2, VTRNA1-1, VTRNA1-2, HARS1, HARS2, VTRNA1-3, TTTY12, PAIP2, TTTY11, LINC00992, ECSCR, RBMY1A3P, MATR3, STING1, RBMY3AP, SIL1, TTTY18, SLC12A2-DT, TTTY19, CTNNA1,
MIER3, SETD9, CKMT2, CKMT2-AS1, CXXC5, ZNF608, IGIP, IQGAP2, DNAJC18, MZB1, SPATA24, SLC23A1, PROB1, IL6ST, AP3S1, SLC35A4, APBB3, SLC38A9, ESM1, GZMA, EIF4EBP3, SRA1, IL31RA, PCDH11Y, ACTBL2,
PURA, DMRTA1, GZMK, GPX8, ANKRD55, MIR449B, CDC20B, MIR449C, MIR449A, LINC01239, MAP3K1, EFNA5, ANKHD1, ANKHD1-EIF4EBP3, PSD2, CCNO, MCIDAS, GPBP1, PCDHB2, PCDHB3, PCDHB1, SLC36A1, MTREX, SLC36A2, KIF4B,
MIR5687, RNF138P1, FAT2, PLPP1, SLC4A9, HAND1, SAP30L, PCDHB13, PCDHB12, PCDHB11, ZNF300, TGIF2LY, MIR3141, SLC36A3, DHX29, PPP1R2B, PCDHB15, PCDHB18P, PCDHB19P, PCDHB14, LOC100272216, SGCD, CYSTM1, PFDN1, PCDHB7,
PCDHB16, PCDHB4, PCDHB5, PCDHB8, PCDHAC2, PCDHAC1, PCDHA12, PCDHA13, LARP1, MRPL22, SAP30L-AS1, MFAP3, FAM114A2, CNOT8, HBEGF, NRG2, GTF2H2C_2, GTF2H2C, GPX3, ZNF300P1, CCDC69, GM2A, GEMIN5, ANXA6, NMUR2,
TIMD4, GAPT, HAVCR1, TAF7, SLC25A2, HAVCR2, YIPF5, PCDHGB8P, SPARC, PCDHGC4, PCDHGC3, PCDHGC5, PCDHGA10, PCDHGA5, PCDHGA4, PCDHGA12, PCDHGA7, PCDHGA11, PCDHGA9, PCDHGA1, PCDHGA3, PCDHGA2, PCDHGA8, PCDHGA6, PCDHGB7,
PCDHGB4, PCDHGB3, PCDHGB2, PCDHGB1, PCDHGB5, PCDHGB6, LSM11, THG1L, SOX30, PCDHB17P, PCDHB6, NIPAL4, PCDHB9, PCDHB10, G3BP1, FAXDC2, LOC729080, GLRA1, XGY2, SRY, PCDH12, ZFY, RPS4Y1, TRIM36, TNIP1,
LINC00278, LOC100505658, SPINK1, HSPB3, HDAC3, FCHSD1, ARAP3, RELL2, DIAPH1, GNPDA1, GARIN3, MED7, ITK, RNF14, CYFIP2, FNDC9, ATOX1, PLK2, ARHGAP26-AS1, C5orf52, CLINT1, ADAM19, SPINK9, GALNT10, GRIA1,
DELE1, PCDH1, HMHB1, C5orf46, SCGB3A2, CCDC50, SYNPO, RBM22, DCTN4, GABRA6, GABRB2, ARHGAP26, COMMD10, SNX18, SPINK6, SPINK14, SPINK7, NDST1, MIR5197, NR3C1, CD74, SPRY4, ADRA1B, CCNJL, FABP6,
TTC1, PWWP2A, NDFIP1, JAKMIP2, LOC285629, CCNG1, NUDCD2, SPINK13, C1QTNF2, STK32A, MIR581, LOC285627, IL12B, UBLCP1, DPYSL3, ZBED8, MIR3142, PTTG1, SLU7, TCOF1, MIR146A, RPS14, JAKMIP2-AS1, ELAVL2, GABRG2,
PCDHA11, MYOZ3, HMMR, FBXO38, MAT2B, IRGM, PPP2R2B-IT1, RNF145, LOC285626, IGFBPL1, ALDH1B1, LOC100506422, ANKRD18A, FAM201A, ATP10B, CDX1, SLC6A7, ARSI, SPINK5, CAMK2A, OCLN, KCTD16, PLAA, IL17B, GABRA1,
GRPEL2, TOMM5, PCYOX1L, LRRC19, HTR4, MIR876, ADRB2, FAM95C, GOLGA6L9, GUSBP15, TEK, KDM3B, RPS17, CNTNAP3, PDGFRB, CSF1R, HMGXB3, SLC26A2, TIGD6, ARHGEF37, AFAP1L1, IFT74, EXOSC3, FRMPD1, UBE2Q2P2,
POU4F3, TUSC1, GPR151, EQTN, SH3TC2, GRXCR2, EBF1, REXO6P, CARMN, MIR145, MIR143, CSNK1A1, SHB, PPARGC1B, MIR873, SMIM3, DCAF10, PLAC8L1, PPP2R2B, MOCS2, LOC257396, ABLIM3, SLC25A51, TRMT10B, ZBTB5,
MIR548F3, TCERG1, IFNK, C9orf72, PRELID2, SH3RF2, GRHPR, LARS1, FST, GTF2H2, LOC647859, MIR4473, SAXO1, NDUFS4, RBM27, MIR491, MIR4474

Low copy number (186):
AKNAD1, FBXO31, OR11H1, LOC644145, ZNF878, TP53TG3D, ZNF844, LINC00620, TALDO1, SLC6A10P, MARCHF4, TDRD3, KCTD20, DDHD1, OR13C5, OR13C2, POTEH, PRAMEF1, TBC1D5, GLIDR, OBI1-AS1, LRRTM1, RSRC1, PLD5, PCDH9,
LOC654342, MARCHF8, MCF2L, RAB40C, POM121L8P, PRAMEF11, SP140L, ZXDB, SPIN2A, PHKA2, PHKA2-AS1, ZXDA, EIF1AX, RPS6KA3, SCARNA9L, MIR23C, MAP7D2, PDHA1, ADAMTSL3, UBQLN2, LOC644669, SPIN2B, BEND2, EIF2S3, ZFX,
ZFX-AS1, SUPT20HL1, SUPT20HL2, SAT1, CXorf58, YY2, CBLL2, KLHL34, MBTPS2, SMPX, PHEX-AS1, CNKSR2, LOC729609, CDKL5, RS1, TRAK1, HNRNPCL1, LOC649330, SPIN3, SNRPD1, SCARNA23, ARX, KLHL15, DDX53, APOO,
PRDX4, PTCHD1, PHEX, SMS, BCLAF3, USP51, FOXR2, MAGEH1, MIR4536-1, UQCRBP1, FAAH2, PRAMEF2, SCML2, ESCO1, MIR320C1, MIR1-2, MIR133A1, SCML1, MAGEB6, RBBP7, TXLNG, ZRSR2, CA5B, INE2, PPEF1,
ALAS2, VCF2, PAGE2, PAGE5, PAGE3, KLF8, RRAGB, MIB1, PPP4R3C, MAGEB18, VENTXP1, GEMIN8, MOSPD2, FANCB, LINC01203, MIR548AX, S100G, AP1S2, CA5BP1, BMX, TRO, SNORA11, PFKFB1, PAGE2B, TASL,
ABHD3, ATXN3L, FAM9C, GS1-600G8.3, MIR4768, RAI2, MAGEB10, DCAF8L1, POLA1, EGFL6, TRAPPC2, RAB9A, SYAP1, GRPR, CLTRN, ACE2, ITIH6, APEX2, MAGED2, MTRNR2L10, GREB1L, TMSB4X, NHS, TLR7, PDK3,
GLRA2, TCEANC, OFD1, REPS2, VEGFD, ASB11, PIGA, POTEM, GNL3L, MAGEB1, MAGEB3, MAGEB2, MAGEB4, GRAP, TAB3, GK, DCAF8L2, ACOT9, MIR4767, HCCS, CTPS2, ADGRG2, TSR2, FGD1, WNK3,
OR4F5, DUSP22, FTHL17, NR0B1, MSL3, SH3KBP1, AMELX, NBPF10, PAX5, NEDD4L, FAM120C
